# TBCD

Organism: Homo sapiens
Source: Harmonizome dataset Pathway Commons Protein-Protein Interactions
Set type: interacting protein
Association: protein-protein associations from low-throughput or high-throughput protein-protein interaction data
Measurement: association by data aggregation

tubulin folding cofactor D. Cofactor D is one of four proteins (cofactors A, D, E, and C) involved in the pathway leading to correctly folded beta-tubulin from folding intermediates. Cofactors A and D are believed to play a role in capturing and stabilizing beta-tubulin intermediates in a quasi-native confirmation. Cofactor E binds to the cofactor D/beta-tubulin complex; interaction with cofactor C then causes the release of beta-tubulin polypeptides that are committed to the native state. [provided by RefSeq, Jul 2008] (NCBI Entrez Gene Database, 6904)

Genes (284):
ACBD3, ACD, ACSL1, ACSL3, ACSL4, AFG3L2, AGPS, AIFM1, AKAP8L, ALDH3A2, APEH, APMAP, APP, ARFGEF1, ARFGEF2, ARL2, ARL3, ARL8B, ATAD3A, ATAD3B, ATG7, ATP1A1, ATP1B3, ATP2A2, ATP2B4,
ATP5F1A, ATP5F1B, ATP5F1C, ATP5PB, ATP5PO, ATR, AUP1, B3GNT1, BCAP31, BSG, CAD, CANX, CAPRIN1, CCNC, CDK19, CDKN2A, CERS1, CHCHD4, CIP2A, CLCC1, CLPB, CLPTM1, CLPX, COMT, COPA,
COPB1, COPB2, CSTF1, CUL3, CYB5R3, CYC1, CYP51A1, DDB1, DDOST, DDX20, DEXI, DHCR7, DHRS7, DHRS7B, DNAJA1, DNAJA2, DNAJA4, DNAJB12, DPM1, DYNC1H1, DYNC1I2, DYNC1LI1, DYNC1LI2, EMD, EPHX1,
ESYT1, ESYT2, FAF2, FANCD2, FAR1, FBLN1, FDFT1, GCN1, GDPD1, GLUD1, GNPAT, GOLGA2, GORASP2, GPAT4, GTF2A1, H1-2, HACD3, HADHA, HAX1, HEATR1, HECTD1, HLA-C, HM13, HSD17B12, HSPA1B,
HSPA8, HSPD1, HUWE1, ICAM1, IKBKG, IPO7, IPO8, KLHDC2, KPNA2, LETM1, LMAN2, LMBR1, LPCAT1, LRPPRC, LRRC59, MAIP1, MAP7D1, MDN1, ME1, MED12, MED13, MED13L, MED14, MED15, MED16,
MED17, MED20, MED23, MED24, MED25, MED26, MED27, MED29, MED4, MED8, MED9, MGST3, MOGS, MON2, MTDH, MTX1, NASP, NCLN, NDUFS2, NDUFS3, NEDD8, NIPSNAP1, NLRX1, NME1, NME2,
NME2P1, NMI, NOMO1, NOP58, NRF1, NSDHL, NUP205, NUP210, NUP93, OSBPL8, PFDN1, PFDN2, PFDN5, PFDN6, PGAM5, PGRMC1, PGRMC2, PHGDH, PIKFYVE, POLR2A, POLR2B, POLR2I, POT1, PPP2CA, PPP2R1B,
PPP2R2B, PPP2R2C, PPP6C, PPT1, PRKAR2A, PRKDC, PSMC6, PTGES2, PTOV1, PTPN1, PYCR2, RAB11A, RAB14, RAB2A, RAB4A, RAB5B, RAB5C, RAB6A, RAB7A, RAB8A, RAD23B, RAI14, RDH11, RDH13, RFC3,
RPL14, RPL3, RPN1, RPUSD2, RRAS2, RTN4, RUVBL1, SACM1L, SARS1, SCAMP3, SCCPDH, SCFD1, SCO2, SEC22B, SEC61A1, SH3GLB2, SLC25A3, SLC25A5, SLC3A2, SLC7A5, SMAD9, SMC1A, SMC3, SNX2, SPAG5,
SPTLC1, SPTLC2, SRP68, SRP72, SRPRB, STAT1, STAT3, STT3A, STT3B, SUCLA2, SUMO1, TBC1D15, TBCC, TBCE, TCP11L1, TERF1, TFRC, THBS1, TIMM50, TM9SF4, TMED9, TMEM161A, TMX1, TNPO1, TOM1,
TOMM70, TOR1AIP1, TRAFD1, TRAP1, TRIM28, TRIP13, TSN, TTI1, TUBA1B, TUBA1C, TUBB, TUBB4B, TUFM, UBC, UBE3C, UNC45A, VAC14, VAT1, VBP1, VCP, VDAC3, VPS25, VPS29, WDR12, WRNIP1,
XPO1, XPO5, XRCC6, YME1L1, YWHAB, YWHAE, YWHAG, YWHAQ, YWHAZ

Link: http://www.ncbi.nlm.nih.gov/gene/6904
